# attention deficit hyperactivity disorder

Organism: Mus musculus
Source: Rat Genome Database disease ontology annotations
Evidence codes: IAGP association of genotype and phenotype; IMP mutant phenotype; ISO sequence orthology

A specific developmental disorder that is characterized by co-existence of attentional problems and hyperactivity, with each behavior occurring infrequently alone and symptoms starting before seven years of age.

Genes annotated directly (250):
- Acp1: ISO PMID:12231445
- Actg1 (actin, gamma, cytoplasmic 1): ISO from ClinVar PMID:22366783
- Actl6a: ISO from ClinVar PMID:25741868
- Adgrb1: ISO from ClinVar PMID:25741868
- Adgrg1: ISO from ClinVar PMID:18414213
- Adgrl3: IAGP from MouseDO; ISO from CTD PMID:22405201
- Adra2a: ISO PMID:16178932; ISO PMID:19150055
- Aff2: ISO from ClinVar PMID:25741868
- Alx4: ISO from ClinVar PMID:19692347
- Ankrd11: ISO from ClinVar PMID:18414213
- Ankrd17: ISO from ClinVar PMID:25741868
- Ar (androgen receptor): ISO PMID:10380986
- Arid1a: ISO from ClinVar PMID:25741868
- As3mt: ISO from CTD PMID:25461954
- Ash1l: ISO from ClinVar PMID:25741868
- Asxl3 (ASXL transcriptional regulator 3): ISO from ClinVar PMID:25741868
- Atrx: ISO from ClinVar PMID:10632111
- B9d1: ISO from ClinVar PMID:17576681
- Baiap2: ISO from ClinVar PMID:19733838; ISO PMID:24377651
- Bcorl1: ISO from ClinVar PMID:25741868
- Bdnf: treatment, ISO PMID:25061595
- Brat1: ISO from ClinVar PMID:22279524
- Brsk2: ISO from ClinVar PMID:25741868
- Cacna1a: ISO from ClinVar PMID:10371528
- Cacna1b: ISO from ClinVar PMID:25741868
- Cacna1h: ISO from ClinVar PMID:25741868
- Cacna1s: ISO from ClinVar PMID:25741868
- Calm1: ISO from ClinVar PMID:25741868
- Caly: ISO PMID:16172615; ISO PMID:19690230; ISO from CTD PMID:30753204
- Cask: ISO from ClinVar PMID:25741868
- Cdh23 (cadherin related 23 (otocadherin)): ISO from ClinVar PMID:28492532
- Cdk13: ISO from ClinVar PMID:25741868
- Cdk20: ISO from ClinVar PMID:28327206
- Celsr1: ISO from ClinVar PMID:25741868
- Cftr: ISO from ClinVar PMID:12955726
- Chd2: ISO from ClinVar PMID:25384982
- Chd8: ISO from ClinVar PMID:28492532
- Chrna4: ISO from CTD PMID:21748252
- Chrna7: IMP PMID:14970827
- Chrnb2: IAGP from MouseDO; ISO from CTD PMID:21748252
- Cic: ISO from ClinVar PMID:25741868; ISO from CTD PMID:28288114
- Clcn1: ISO from ClinVar PMID:10737121
- Clcn4 (chloride channel, voltage-sensitive 4): ISO from ClinVar PMID:25741868
- Cnot1: ISO from ClinVar PMID:25741868
- Cnr1: ISO from CTD PMID:22034972
- Cntn4: ISO from ClinVar PMID:18349135
- Col18a1: ISO from ClinVar PMID:28492532
- Col4a1: ISO from ClinVar PMID:3691802
- Comt: ISO from CTD PMID:10490706 | susceptibility, ISO PMID:19946713 | treatment, ISO PMID:27121430
- Coq4: ISO from ClinVar PMID:25658047
- Cpt2: ISO from ClinVar PMID:12673791
- Crebbp: ISO from ClinVar PMID:25741868
- Cry1: IAGP from MouseDO; ISO from ClinVar PMID:32538895
- Ctc1: ISO from ClinVar PMID:22267198
- Ctcf: ISO from ClinVar PMID:25741868
- Cul3: ISO from ClinVar PMID:28492532
- Dbh: ISO PMID:12707943
- Dcdc2a: ISO PMID:27501527
- Ddx3x: ISO from ClinVar PMID:25741868
- Deaf1: ISO from ClinVar PMID:25741868
- Dennd5b: ISO from ClinVar PMID:25741868
- Depdc5: ISO from ClinVar PMID:23542697
- Dhx30: ISO from ClinVar PMID:25741868
- Dhx36 (DEAH-box helicase 36): ISO from ClinVar PMID:25741868
- Dhx37: ISO from ClinVar PMID:28492532
- Dnmt3a: ISO from ClinVar PMID:25741868
- Dock3: ISO PMID:14569117
- Dock7: ISO from ClinVar PMID:17576681
- Drd2: ISO from CTD PMID:17671965
- Drd4: ISO from OMIM; ISO from ClinVar PMID:10654656; ISO PMID:11431226; 7 more | severity, ISO PMID:15909295; ISO PMID:17679637 | susceptibility, ISO PMID:9118321 | treatment, ISO PMID:23083021
- Drd5: ISO PMID:11032390; ISO from CTD PMID:14699430; ISO PMID:14699430 | susceptibility, ISO from OMIM
- Dync1h1: ISO from ClinVar PMID:25741868
- Dyrk1a: ISO from ClinVar PMID:25741868
- Ep300: ISO from ClinVar PMID:25741868
- Fat1: ISO from ClinVar PMID:25741868
- Fgd1: ISO from CTD PMID:15809997
- Foxp1: ISO from ClinVar PMID:25741868
- Foxp2: ISO PMID:22504457
- Ftsj1: ISO from ClinVar PMID:25741868
- Git1: IAGP from MouseDO; ISO from CTD PMID:21499268; ISO PMID:21499268
- Gjb2: ISO from ClinVar PMID:10204859
- Gk: ISO from ClinVar PMID:25741868
- Gnao1: ISO from ClinVar PMID:25741868
- Gnas: ISO from ClinVar PMID:11600516
- Gnb1: ISO from ClinVar PMID:25741868
- Gnb5: ISO from ClinVar PMID:25741868
- Grcc10 (gene rich cluster, C10 gene): ISO from ClinVar PMID:25741868
- Gria1: ISO from ClinVar PMID:23033978
- Grin1: ISO from ClinVar PMID:28492532
- Grin2b: ISO PMID:18571865; ISO PMID:22777493
- Grin3a: ISO PMID:26048425
- Grm1: ISO from CTD PMID:22138692
- Grm5: ISO from CTD PMID:19546859
- Grm7: ISO from CTD PMID:22138692
- Grm8: ISO from CTD PMID:22138692; ISO PMID:22138692
- Hgsnat: ISO from ClinVar PMID:25741868
- Hivep1: ISO from ClinVar PMID:28327206
- Hmgcr: ISO PMID:35642741
- Hprt1: ISO from ClinVar PMID:25741868
- Htr1b: ISO PMID:12556913
- Iqsec2: ISO from ClinVar PMID:28492532
- Kat6a: ISO from ClinVar PMID:25741868
- Kat6b: ISO from ClinVar PMID:25741868
- Kcna1: ISO from ClinVar PMID:25741868
- Kcnb1: ISO from ClinVar PMID:25741868
- Kcnj2: ISO from ClinVar PMID:16217063
- Kcnt1: ISO from ClinVar PMID:28492532
- Kdm5c: ISO from ClinVar PMID:15586325
- Kif1a: ISO from ClinVar PMID:25265257
- Kif4: ISO from ClinVar PMID:24812067
- Kif7: ISO from ClinVar PMID:25741868
- Kmt2a: ISO from ClinVar PMID:25741868
- Kmt2d: ISO from ClinVar PMID:22126750
- Kmt2e (lysine (K)-specific methyltransferase 2E): ISO from ClinVar PMID:25741868
- L1cam: ISO from ClinVar PMID:25741868
- Lama1: ISO from ClinVar PMID:25741868
- Lama2: ISO from ClinVar PMID:28492532
- Lgals3 (lectin, galactose binding, soluble 3): ISO PMID:20557304
- Lhx2: ISO from ClinVar PMID:25741868
- Lnx2: ISO from ClinVar PMID:25741868
- Lrpprc: ISO from ClinVar PMID:25741868
- Lrrc7: ISO from ClinVar PMID:39256359
- Lztr1: ISO from ClinVar PMID:25741868
- Macf1: ISO from ClinVar PMID:25741868
- Map1b: ISO from ClinVar PMID:25741868
- Mapk8ip3: ISO from ClinVar PMID:25741868
- Mast3: ISO from ClinVar PMID:25741868
- Mau2: ISO from ClinVar PMID:25741868
- Mbd5: ISO from ClinVar PMID:25741868
- Mecp2: ISO from ClinVar PMID:11007980
- Med12 (mediator complex subunit 12): ISO from ClinVar PMID:25741868
- Mef2c: ISO from ClinVar PMID:25741868
- Mink1: ISO from ClinVar PMID:25741868
- Mir96: susceptibility, ISO PMID:23906647
- Mitf: ISO from ClinVar PMID:10578055
- Mmp9: severity, ISO PMID:24633733
- Mrtfb: ISO from ClinVar PMID:25741868
- mt-Nd1: ISO from ClinVar PMID:15466014
- Mthfr (methylenetetrahydrofolate reductase): ISO from ClinVar PMID:25741868 | susceptibility, ISO PMID:21897766
- Mtor: ISO from ClinVar PMID:23636326
- Mycn: ISO from ClinVar PMID:25741868
- Myh14: ISO from ClinVar PMID:25741868
- Myo15a (myosin XVA): ISO from ClinVar PMID:17546645
- Myo7a: ISO from ClinVar PMID:16449806
- Myt1l: ISO from ClinVar PMID:25741868
- Naa10: ISO from ClinVar PMID:25741868
- Nacc1: ISO from ClinVar PMID:28492532
- Nalcn: ISO from ClinVar PMID:25741868
- Nars1: ISO from ClinVar PMID:25741868
- Nav3 (neuron navigator 3): ISO from ClinVar PMID:25741868
- Nexmif: ISO from ClinVar PMID:25741868
- Nf1: ISO from ClinVar PMID:10712197
- Nfib (nuclear factor I/B): ISO from ClinVar PMID:25741868
- Nfix: ISO from ClinVar PMID:25741868
- Nhs: ISO from ClinVar PMID:14564667
- Nipbl: ISO from ClinVar PMID:15318302
- Nr3c1: ISO PMID:26820676
- Nrxn1: ISO from ClinVar PMID:18179900
- Nsd1: ISO from ClinVar PMID:25741868
- Nsd2: ISO from ClinVar PMID:25741868
- Ntrk1: ISO from ClinVar PMID:25741868
- Ntrk2: treatment, ISO PMID:25061595
- Ophn1 (oligophrenin 1): ISO from ClinVar PMID:25741868
- Pak3: ISO from ClinVar PMID:25741868
- Pax5: ISO from ClinVar PMID:35094443
- Pax8 (paired box 8): ISO from ClinVar PMID:25741868
- Phip: ISO from ClinVar PMID:25741868
- Phlpp1: ISO from ClinVar PMID:25741868
- Pigo: ISO from ClinVar PMID:28492532
- Plcb1: ISO from ClinVar PMID:25741868
- Plcg1: ISO from ClinVar PMID:25741868
- Pmm2: ISO from ClinVar PMID:10386614
- Pnpo: ISO from ClinVar PMID:15772097
- Pogz: ISO from ClinVar PMID:25741868
- Ppp2r5c: ISO from ClinVar PMID:25741868
- Prkcz: ISO from ClinVar PMID:25741868
- Pten: ISO from ClinVar PMID:11886535
- Ptpn11: ISO from ClinVar PMID:11992261
- Ptpn23: ISO from ClinVar PMID:28492532
- Ptprd: ISO from CTD PMID:19546859
- Qars1: ISO from ClinVar PMID:24656866
- Rai1: ISO from ClinVar PMID:25741868
- Rbbp5: ISO from ClinVar PMID:25741868
- Reln: ISO from ClinVar PMID:25741868
- Rfx3: ISO from ClinVar PMID:25741868
- Rhobtb2: ISO from ClinVar PMID:25741868
- Rps6ka3 (ribosomal protein S6 kinase A3): ISO from ClinVar PMID:10094187
- Sass6: ISO from ClinVar PMID:21273447
- Satb2: ISO from ClinVar PMID:25741868
- Scn1a: ISO from ClinVar PMID:17054684
- Scn2a: ISO from ClinVar PMID:25741868
- Scn3a: ISO from ClinVar PMID:28492532
- Scn8a (sodium channel, voltage-gated, type VIII, alpha): ISO from ClinVar PMID:25741868
- Sdha: ISO from ClinVar PMID:20484225
- Setd2: ISO from ClinVar PMID:28492532
- Setd5: ISO from ClinVar PMID:25741868
- Sh3tc2: ISO from ClinVar PMID:20220177
- Shank1: ISO from ClinVar PMID:25741868
- Shank2 (SH3 and multiple ankyrin repeat domains 2): ISO from ClinVar PMID:25741868
- Shank3: ISO from ClinVar PMID:25741868
- Sin3a: ISO from ClinVar PMID:28492532
- Ski: ISO from ClinVar PMID:25741868
- Slc2a1: ISO from ClinVar PMID:18403583
- Slc6a1: ISO from ClinVar PMID:25741868
- Slc6a3: IAGP from MouseDO; ISO from CTD PMID:12699766; ISO PMID:12915833
- Slc6a4: severity, ISO PMID:27430630
- Smad3: ISO from ClinVar PMID:25741868
- Sos1: ISO from ClinVar PMID:17143282
- Sp4: ISO from ClinVar PMID:25741868
- Spen: ISO from ClinVar PMID:25741868
- Spns1: ISO from ClinVar PMID:25741868
- Spred1: ISO from ClinVar PMID:19920235
- Sptbn1: ISO from ClinVar PMID:25741868
- Stag2 (STAG2 cohesin complex component): ISO from ClinVar PMID:25741868
- Sts: ISO from CTD PMID:18413370
- Stx1b: ISO from ClinVar PMID:18691641
- Syp: ISO from ClinVar PMID:25741868
- Tacr1: IAGP from MouseDO; ISO from CTD PMID:19204064
- Taok1: ISO from ClinVar PMID:25741868
- Tbr1: ISO from ClinVar PMID:25741868
- Tcf4: ISO from ClinVar PMID:24126932
- Tet3: ISO from ClinVar PMID:25741868
- Tmem132d (transmembrane protein 132D): ISO from ClinVar PMID:25741868
- Tmprss3: ISO from ClinVar PMID:11907649
- Tnrc6b: ISO from ClinVar PMID:25741868
- Tph1: ISO PMID:16389593; ISO PMID:20921119
- Tph2: ISO from CTD; ISO from ClinVar PMID:15167691
- Trio: ISO from ClinVar PMID:25741868
- Trip12: ISO from ClinVar PMID:25741868
- Trmu: ISO from ClinVar PMID:19732863
- Trp63: ISO from ClinVar PMID:10535733
- Tuba1a: ISO from ClinVar PMID:25741868
- Tubb4a: ISO from ClinVar PMID:24526230
- Tyr: ISO from ClinVar PMID:13680365
- Ube2i: ISO from ClinVar PMID:25741868
- Unc80: ISO from ClinVar PMID:28492532
- Upf1: ISO from ClinVar PMID:25741868
- Usp9x: ISO from ClinVar PMID:25741868
- Ust: ISO PMID:35642741
- Utp20: ISO from ClinVar PMID:25741868
- Vegfa: ISO PMID:15178644
- Vldlr: ISO from ClinVar PMID:25741868
- Vwf: ISO from ClinVar PMID:16985174
- Wac: ISO from ClinVar PMID:25741868
- Wbp11: ISO from ClinVar PMID:25741868
- Wdr19: ISO from ClinVar PMID:23683095
- Wfs1: ISO from ClinVar PMID:19042979
- Wwox: ISO from ClinVar PMID:28492532
- Zbtb10: ISO from ClinVar PMID:25741868
- Zfp532: ISO from ClinVar PMID:25741868

Genes annotated directly: IAGP from MouseDO (10):
Ptchd1 Thrb Snap25 Per1 Cdh2 Thrsp Atxn7 Csnk1d Cdk5r1 Brinp1

Genes annotated directly: ISO from ClinVar (62):
Akap6, Atp10b, Baz2b, Bcl11a, Brwd3, Cacna1d, Camk2a, Cdc42bpb, Chaf1b, Cnksr2, Csmd2, Cul4b, Cux1, Dagla, Dll1, Dscam, Efhc1, Erbb4, Frmpd4, Gli2, Gnai1, Hcn2, Hecw2, Hepacam, Hmgb1,
Hmgcs2, Hnmt, Il1rapl1, Kdm5b, Kif5b, Kmt2b, Kmt5b, Kpna4, Maged2, Mboat7, mt-Co1, Myo6, Naa15, Nars2, Nfia, Pafah1b1, Pcdh19, Pnkp, Prr12, Rad21, Samhd1, Satb1, Sox11, Srrm2, Stag1,
Syncrip, Syt1, Tbc1d9, Tcf12, Tcf20, Tmem47, Trrap, Tspan7, Unc13a, Vps13b, Wdr83, Zic1

Shown not to apply (5):
- Comt : no association, ISO PMID:24035255
- Drd4 : no association, ISO PMID:10898895; ISO PMID:11449395; ISO PMID:15389764
- Drd5 : no association, ISO PMID:15389755
- Foxp2 : no association, ISO PMID:22504457
- Mthfr : no association, ISO PMID:21819229

Further genes annotated to more specific terms (2):
- Caprin1 (cell cycle associated protein 1)
- Ric1 (RAB6A GEF complex partner 1)

Identifier: DOID:1094
Synonyms: ADHD; attention deficit disorder; attention deficit disorders; attention deficit disorder with hyperactivity; attention deficit hyperactivity disorders; hyperactivity of childhood
Parent terms: is a Attention Deficit and Disruptive Behavior Disorders
Child terms with annotated genes: Attention Deficit-Hyperactivity Disorder 8 (1); LANGUAGE DELAY AND ATTENTION DEFICIT-HYPERACTIVITY DISORDER/COGNITIVE IMPAIRMENT WITH OR WITHOUT CARDIAC ARRHYTHMIA (1); Attention Deficit-Hyperactivity Disorder 7 (1); CATIFA Syndrome (1); NEURODEVELOPMENTAL DISORDER WITH LANGUAGE IMPAIRMENT, AUTISM, AND ATTENTION DEFICIT-HYPERACTIVITY DISORDER (1)
